Synaptic term: postsynaptic specialization membrane
Species: Homo sapiens
Database: SynGO expert annotations, shown on human orthologs
Identifier: GO:0099634
Parent terms: under postsynaptic specialization
Child terms with annotated genes: extrinsic component of postsynaptic specialization membrane (2); integral component of postsynaptic specialization membrane (44)

Genes annotated directly (2):
- RAPSN (receptor associated protein of the synapse): (Intact tissue, Cultured neurons, Over-expression, Confocal) PMID 27225759
- HSPA8 (heat shock protein family A (Hsp70) member 8): (Intact tissue, Antibody, Electron Microscopy) PMID 21209184

Further genes annotated to more specific terms (46):
- CDH10 (cadherin 10)
- CHRNA1 (cholinergic receptor nicotinic alpha 1 subunit)
- CHRNA10 (cholinergic receptor nicotinic alpha 10 subunit)
- CHRNA3 (cholinergic receptor nicotinic alpha 3 subunit)
- CHRNA4 (cholinergic receptor nicotinic alpha 4 subunit)
- CHRNA7 (cholinergic receptor nicotinic alpha 7 subunit)
- CHRNA9 (cholinergic receptor nicotinic alpha 9 subunit)
- CHRNB1 (cholinergic receptor nicotinic beta 1 subunit)
- CHRNB2 (cholinergic receptor nicotinic beta 2 subunit)
- CHRNB4 (cholinergic receptor nicotinic beta 4 subunit)
- CHRND (cholinergic receptor nicotinic delta subunit)
- CHRNE (cholinergic receptor nicotinic epsilon subunit)
- CYTH2 (cytohesin 2)
- EPHA7 (EPH receptor A7)
- GABBR1 (gamma-aminobutyric acid type B receptor subunit 1)
- GABRA1 (gamma-aminobutyric acid type A receptor subunit alpha1)
- GABRA2 (gamma-aminobutyric acid type A receptor subunit alpha2)
- GABRA3 (gamma-aminobutyric acid type A receptor subunit alpha3)
- GABRA4 (gamma-aminobutyric acid type A receptor subunit alpha4)
- GABRA5 (gamma-aminobutyric acid type A receptor subunit alpha5)
- GABRA6 (gamma-aminobutyric acid type A receptor subunit alpha6)
- GABRB1 (gamma-aminobutyric acid type A receptor subunit beta1)
- GABRB2 (gamma-aminobutyric acid type A receptor subunit beta2)
- GABRB3 (gamma-aminobutyric acid type A receptor subunit beta3)
- GABRG2 (gamma-aminobutyric acid type A receptor subunit gamma2)
- GLRA1 (glycine receptor alpha 1)
- GLRA2 (glycine receptor alpha 2)
- GLRA3 (glycine receptor alpha 3)
- GLRA4 (glycine receptor alpha 4 (pseudogene))
- HTR5A (5-hydroxytryptamine receptor 5A)
- KCNB1 (potassium voltage-gated channel subfamily B member 1)
- KCND2 (potassium voltage-gated channel subfamily D member 2)
- KCND3 (potassium voltage-gated channel subfamily D member 3)
- LRFN3 (leucine rich repeat and fibronectin type III domain containing 3)
- LRRTM1 (leucine rich repeat transmembrane neuronal 1)
- LRRTM2 (leucine rich repeat transmembrane neuronal 2)
- NLGN1 (neuroligin 1)
- NLGN2 (neuroligin 2)
- NLGN3 (neuroligin 3)
- NLGN4X (neuroligin 4 X-linked)
- NLGN4Y (neuroligin 4 Y-linked)
- NPTX2 (neuronal pentraxin 2)
- P2RX6 (purinergic receptor P2X 6)
- SHISA7 (shisa family member 7)
- SLC12A5 (solute carrier family 12 member 5)
- SLITRK3 (SLIT and NTRK like family member 3)
